Organism: Macaca mulatta
Source: Gene Ontology annotations
Aspect: biological process
Evidence codes: IBA biological aspect of ancestor

Genes annotated directly: involved in, IBA (8):
- CACNA1G (calcium voltage-gated channel subunit alpha1 G)
- CACNA1H (calcium voltage-gated channel subunit alpha1 H)
- CACNA1I (calcium voltage-gated channel subunit alpha1 I)
- DOC2A (double C2 domain alpha)
- DOC2B (double C2 domain beta)
- DOC2G (double C2 domain gamma)
- RPH3A (rabphilin 3A)
- RPH3AL (rabphilin 3A like (without C2 domains))

Further genes annotated to more specific terms (2):
- HYAL3 (hyaluronidase 3)
- SYT1 (synaptotagmin 1)

GO term: positive regulation of calcium ion-dependent exocytosis
Any process that activates or increases the frequency, rate or extent of calcium ion-dependent exocytosis.
Identifier: GO:0045956
Synonyms: up regulation of calcium ion-dependent exocytosis; up-regulation of calcium ion-dependent exocytosis; upregulation of calcium ion-dependent exocytosis
Parent terms: is a regulation of calcium ion-dependent exocytosis; is a positive regulation of regulated secretory pathway
Regulates: positively regulates calcium-ion regulated exocytosis
Child terms with annotated genes: positive regulation of calcium ion-dependent exocytosis of neurotransmitter (1); positive regulation of acrosomal vesicle exocytosis (1)
